Giardiasis
Homo sapiens, Enrichr library DisGeNET

Set type: genes associated with a disease
Resource: https://www.disgenet.org

Genes (9):
- GLUD1 (glutamate dehydrogenase 1)
- HPRT1 (hypoxanthine phosphoribosyltransferase 1)
- CRYL1 (crystallin lambda 1)
- H6PD (hexose-6-phosphate dehydrogenase/glucose 1-dehydrogenase)
- TPI1 (triosephosphate isomerase 1)
- UGDH (UDP-glucose 6-dehydrogenase)
- GPR162 (G protein-coupled receptor 162)
- MBL2 (mannose binding lectin 2)
- HSPA4 (heat shock protein family A (Hsp70) member 4)
